Organism: Arabidopsis thaliana
Source: Gene Ontology annotations
Aspect: biological process
Evidence codes: IBA biological aspect of ancestor; IEA electronic annotation; IGI genetic interaction; IMP mutant phenotype

Genes annotated directly (8):
- KAC1: acts upstream of or within, IGI with KAC2 PMID:20418504 | involved in, IGI with KAC2 PMID:20418504; IEA
- RPT2 (Phototropic-responsive NPH3 family protein): acts upstream of or within, IMP PMID:27578868
- JAC1: acts upstream of or within, IMP PMID:16113208
- KAC2: acts upstream of or within, IGI with KAC1 PMID:20418504 | involved in, IGI with KAC1 PMID:20418504; IEA
- PMI2 (PLASTID MOVEMENT IMPAIRED protein (DUF827)): acts upstream of or within, IMP PMID:20974974 | involved in, IBA
- AT5G67385 (Phototropic-responsive NPH3 family protein): acts upstream of or within, IMP PMID:27578868 | involved in, IBA
- WEB1: acts upstream of or within, IMP PMID:20974974 | involved in, IBA
- PHOT1 (phototropin 1): acts upstream of or within, IMP PMID:11371609

Genes annotated directly: involved in, IBA (14):
- AT1G12150
- AT1G45545
- AT1G58070 (WEB family protein)
- AT2G38370
- AT2G40480 (WEB family protein (DUF827))
- AT3G13190 (WEB family protein (DUF827))
- AT3G49970 (Phototropic-responsive NPH3 family protein)
- AT3G51720 (WEB family protein (DUF827))
- AT3G56270 (WEB family protein (DUF827))
- AT4G17210
- AT4G33390
- AT5G42880
- AT5G55860
- PMI15 (pseudo)

GO term: chloroplast accumulation movement
The relocation process in which chloroplasts in photosynthetic cells move toward a brighter area in a cell to optimize photosynthesis.
Identifier: GO:0009904
Parent terms: is a chloroplast relocation
